microRNA set: ZKSCAN1
Species: Homo sapiens
Database: miEAA, NPInter mature

microRNAs (49):
hsa-miR-1243, hsa-miR-1267, hsa-miR-134-5p, hsa-miR-135a-3p, hsa-miR-147a, hsa-miR-155-3p, hsa-miR-181b-5p, hsa-miR-181d-5p, hsa-miR-1909-3p, hsa-miR-202-3p, hsa-miR-218-1-3p, hsa-miR-219a-2-3p, hsa-miR-302a-3p, hsa-miR-302b-3p, hsa-miR-302c-3p, hsa-miR-302d-3p, hsa-miR-302e, hsa-miR-30a-3p, hsa-miR-30b-3p, hsa-miR-30c-1-3p, hsa-miR-30d-3p, hsa-miR-30e-3p, hsa-miR-3118, hsa-miR-3132, hsa-miR-3147,
hsa-miR-3148, hsa-miR-3169, hsa-miR-33b-3p, hsa-miR-372-3p, hsa-miR-373-3p, hsa-miR-380-3p, hsa-miR-382-3p, hsa-miR-4328, hsa-miR-511-5p, hsa-miR-515-3p, hsa-miR-519e-3p, hsa-miR-520a-3p, hsa-miR-520b-3p, hsa-miR-520c-3p, hsa-miR-520d-3p, hsa-miR-520e-3p, hsa-miR-544b, hsa-miR-548d-3p, hsa-miR-548m, hsa-miR-563, hsa-miR-581, hsa-miR-642a-5p, hsa-miR-670-3p, hsa-miR-888-3p
